# INO4 (Ino4p)

Organism: Saccharomyces cerevisiae
Source: ChIP-Atlas target genes
Method: ChIP-seq peaks within 1 kb of the transcription start site, averaged over public experiments; at most 1,000 genes are listed

Genes ranked by mean peak score (1000):
LOT5, FAS1, NRK1, DGR1, CPT1, FAS2, ITR1, SSO1, YOL155W-A, SNA3, INO1, RKM3, CDS1, YOR316C-A, FAA1, YBR085C-A, YJL047C-A, UBX6, TLD1, YKL183C-A, YLR162W, YLR161W, YLR159W, YLR156W, RRT15,
TIM23, ACC1, STR3, MND1, SWI5, EKI1, OPI3, NPA3, MOG1, HOC1, YPR137C-A, YAR010C, YJR028W, YNL054W-A, YPL257W-A, YLR157C-A, YGR027W-A, YER137C-A, YDR365W-A, SEC20, YLR256W-A, YJR027W, YDR261C-C, YPL257W-B, YLR157C-B,
YER138C, YML040W, YLR227W-A, YJR026W, YDR261C-D, YPR137C-B, YJR029W, YGR027W-B, YLR227W-B, YGR038C-B, DAS1, SOD1, ADO1, YNL054W-B, POR1, NAT4, MOT3, YOL103W-A, YOR032W-A, HMS1, RPI1, RHO3, YPR158W-A, YOR142W-A, YDR098C-A,
YBR012W-A, YGR038C-A, CHO2, YER138W-A, YPR158C-C, YMR051C, YML045W-A, YGR161C-C, YER159C-A, YDR316W-A, YOL103W-B, YML039W, YMR050C, YER160C, YGR161C-D, GLN1, YBR012W-B, NDJ1, VPS71, RPL35A, RPL33B, YDR365W-B, SAH1, HOG1, ERG28,
YOR142W-B, YPR158W-B, ESF1, YPR158C-D, YDR262W, YDR098C-B, YML045W, YDR316W-B, SCS3, MET13, RSF1, FAR8, YHR214C-C, YHR214C-B, CMR3, YGR050C, FMP48, UPS2, APS1, YGR067C, PYC1, PUS2, GCD6, RPS3, YNL284C-B,
YNL284C-A, WTM1, YMR084W, YLR159C-A, YLR157C-C, YLR156C-A, YLR154C-H, EHT1, KEL2, MET6, IES5, HSC82, PEX21, HNM1, HXT7, HXT6, PAU3, YCH1, PCT1, ADE3, MNN1, VMA6, RPL6B, YLR154C-G, TPO2,
SNF11, IPT1, TIF4631, ERG5, SSU1, HMG1, YNR077C, YIP3, TPI1, UTR2, NRG2, YBL111C, YHR218W, CUP9, YML133C, SET2, FPS1, ERG20, RHO5, RPL36B, TIP1, YOL166W-A, SAM3, SAM2, SAM1,
YFL068W, YER190C-B, PUT4, RPL24B, YHL049C, ENO2, ENO1, BNA1, PBI2, YOR1, PXR1, PGA2, LSM7, ALF1, RAD54, ARO5, CDC20, YOP1, FAA4, COA6, MET4, LEU4, ADR1, YGL007C-A, YRF1-8,
YRF1-5, YRF1-1, YRF1-7, YRF1-6, YRF1-3, YPR202W, PSD2, LSO2, YFL064C, YML054C-A, CHO1, ZRG8, YER034W, EDC2, UPC2, NAG1, IMO32, GSC2, SAC6, FIN1, YDR034C-D, YDR034C-C, YOR192C-B, YER189W, AVT4,
YMR317W, LPP1, PMA1, TEC1, ADI1, PUP2, GAS1, PDR15, USB1, CKI1, ICY1, CMC4, UTR5, MTC7, MCM3, HYP2, YLR108C, AHP1, GID8, GAT2, PLB3, HTZ1, SRO77, SUR1, LCL1,
TNA1, RAD2, NIT3, NIT2, RSF2, CRM1, DDR2, YMR247W-A, RKR1, PLB1, YDL124W, HNT1, HXT16, HXT15, DCD1, CRP1, PSD1, FMP41, RHB1, YCL021W-A, EPT1, CIA2, THI7, ECM11, YLR410W-B,
YGR161W-B, YFL002W-A, YCL019W, KNH1, YDR210W-B, YLR410W-A, YOR192C-C, TAD1, YIL060W, SNP1, YDR261W-A, SAM35, KSP1, YAK1, RPB4, HIT1, MET17, YGR161W-A, YFL002W-B, YCL020W, SOH1, PMA2, EGD1, QCR6, PHO4,
TPM1, EOS1, YKL096C-B, CWP2, MRPL39, VHR2, ATF2, XBP1, SGA1, RAD16, CYC8, NOP13, YRF1-2, OYE3, DAP1, GLC7, YDR210W-A, CBF2, YHR033W, PUT7, YLR278C, YKL068W-A, PDR5, YMR316C-A, ALD6,
YCR108C, RPL35B, ARL1, ARF3, ARF2, ARF1, YOR192C-A, YPL068C, RGL1, ZEO1, SHR5, MDY2, HRI1, GIT1, ADH3, YDR170W-A, SEC7, PUS6, YDR261W-B, TPO1, YOR394C-A, SMF3, SSF2, CYB2, SLM4,
ECM33, YOR385W, CCW12, VHR1, RGI2, MRPS18, MCK1, PCL5, YEL075C, EFT2, EFT1, ATO3, YDR124W, INO2, IZH3, YLR462W, CPP2, YHR214W, YHR213W-B, YHR213W-A, YAR066W, YAR064W, ARG1, MSH4, YLL066C,
YPR203W, YFL065C, OPI1, HXK1, SDH9, TRM12, RFS1, REG2, GIS4, CIS3, YEF3, STP4, SIT4, YLR464W, YEL076C-A, YJL028W, YJL027C, RNR2, CTR3, RGS2, YHP1, PPN1, PEX27, SDS23, OLE1,
LEU2, IMD2, YNL042W-B, YML018C, PSP2, MLH2, PCL1, VPS53, SNO4, HSP32, ERR3, ERR2, ERR1, YRF1-4, THI3, SSA1, ERD2, EFB1, MOR1, KEI1, PPX1, YIL046W-A, SYG1, MET30, SYM1,
CQD2, SPO24, YLR035C-A, PMU1, PGM2, PGM1, YJR146W, RPS4A, HMS2, SPO20, SOK2, MRS3, BSC1, GDH1, MIM1, MDM38, LAG2, SLS1, RRN5, PUT1, SMT3, GNP1, YPL257W, YHL050C, PGK1,
ADP1, MSP1, TMA46, ECM3, YLL067C, HFI1, SEC61, CSR1, SUL2, GEP5, CWP1, CTR1, YDR169C-A, STB3, SNU56, AMD2, YPL162C, UFO1, PPT1, MDV1, GWT1, YBL029W, YBL029C-A, CDC48, YBL044W,
ECM13, COR1, OSH7, YFL066C, KAP95, DIC1, YIL082W-A, YGR109W-B, YGR109W-A, CAB2, ITR2, GIC2, ERG1, SDH7, VPS75, YBL055C, TOD6, YIR042C, SPC25, ISC1, HSP33, BIO2, AFG3, RPS6B, RPS6A,
ROM2, ARC18, YOR342C, HTD2, XPT1, NUP192, PAU15, MHO1, UIP3, STE4, MGM1, YER152C, PHD1, PET122, OXA1, IME1, GUT1, GOS1, TMA10, MF(ALPHA)1, PIL1, GAT1, FRS2, YEL077C, RPL17B,
ATG27, YAT1, UGA2, UBI4, RUB1, RPS27A, RGC1, HSH49, IBA57, EBS1, COS111, CLB6, HEM15, ALE1, FBA1, RQC2, CHL1, RNR4, HIM1, CYC1, YOR302W, CPA1, RPS8A, AAR2, TYE7,
YBR219C, PYC2, CAC2, YHR173C, YEL076C, SKS1, RMI1, HXT5, PRP8, YDR524C-B, SNA2, RBA50, YJL225C, YIL177C, HSP10, YJL118W, PHO86, MNN4, DAN1, URB1, ARC19, BUD31, ECM30, DIF1, CAR2,
ENT4, MRK1, ELO2, GAL2, MRP20, YKR041W, RPS2, HAP4, YOL107W, INO4, COT1, TPO4, MOD5, YAR009C, MON1, UTP9, GAL3, FLC1, DMO1, JHD2, ATP2, RPS25B, NUP2, ADY2, OAC1,
ILV5, ATG33, MCH5, LGE1, YGR126W, SCW4, YCR102C, TIM9, NMA1, VTC3, CTF19, YLR415C, VPS36, UTP6, RPS18A, PUN1, MSN4, AAG1, SPT8, ERG3, SEC63, OSW1, FLC2, ACS1, CSR2,
APL4, YGL260W, PAU9, PAU11, GDS1, RPL16A, RPL13A, PAU16, CSM2, ANB1, PSR2, POM34, YHB1, KRE33, FYV6, GSY1, VAR1, YAR068W, PHM7, IDS2, MET5, IML1, YHM2, CUS1, MAM3,
GPD2, GPD1, YLL066W-B, YNG1, CYT1, RPL2A, YHR214C-D, YML100W-A, TSL1, RPL12A, POL5, PMP2, GTT3, CUE4, NUP1, KTR1, THO1, GPP2, DOT6, TCD2, MEF1, RCL1, HXT13, RPM2, YBR196C-B,
YBR196C-A, STE20, SHU1, PGI1, MRP4, FRK1, RPS9A, MOT1, LCD1, CTT1, USV1, PTK2, APS2, RXT3, RPL31A, RIM8, COG7, YJL052C-A, TDH1, ADH5, RGT1, PDC1, YKL063C, YHR007C-A, SOD2,
ERG11, KTI12, YHR219W, GAG1, YLR406C-A, UGP1, RPL31B, RCO1, IRC21, AIM26, RPL3, SYC1, GAC1, YPR204W, SFP1, RPL21A, PDR16, MIG1, MCM7, DUS3, CLN1, GRX3, RIM4, YPR063C, YAP1801,
SOL3, RSM10, ROX1, MPC2, ISU1, GIS1, GIP3, ENA1, NIC96, LOC1, IXR1, YER158C, POP1, BUR6, ADE12, LTP1, CYC3, CLN3, ULP2, RPL15B, BCY1, SOM1, PRB1, PHO81, PCM1,
KIP2, HMX1, ENT2, AQR1, PRM8, ERV14, YLR297W, PIR3, PIR1, ATP14, HOR7, YER188C-A, YNL277W-A, EXG1, MPF1, RPC11, YJR115W, YIL055C, YIL054W, YGL235W, YDR246W-A, VHS1, TRS23, RSM7, MTO1,
IES6, GPP1, GLY1, ADE57, AMN1, YGR122W, YGR121W-A, UBC9, UBC5, TGL2, MEP1, MGA1, RCK1, HST3, FKS1, AHC1, YGR130C, FHN1, MIT1, GCN4, ALD4, NDE1, CCM1, SPO73, ACA1,
ZRT1, YOX1, TSA1, SWI1, RSB1, LSB6, IRC15, GSH1, GPM1, BYE1, AUR1, AMF1, PSH1, YGR161W-C, RTS3, YMR262W, WHI5, UME6, TGL5, SUR2, SAP30, RPL5, PHO2, NSE4, MRS4,
MHR1, LPX1, IMA4, IMA3, HXT9, HST2, FPR2, COX11, AQY1, CIT2, NAR1, LAP3, UBC8, UBC12, UBC11, SPT7, PKR1, EPO1, ISD11, SED1, TIF34, YIH1, TAH1, PWP2, YOR008C-A,
TIR4, ZWF1, YML119W, HSU1, TIR3, SUT1, RHO2, PHO84, PDR11, PCC1, NDI1, MDJ1, HSP12, HIS4, HHT2, HHF2, GTR1, ESL2, BDF1, SUP45, CRH1, YGR035W-A, YGR035C, SNQ2, NCA3,
ASF1, NCE103, IDH1, CDC42, YNL208W, YME1, YLR460C, YBR053C, RRN6, RPS0B, RPA14, PTR2, PEX13, NOC4, MUP1, MRPL11, LYS21, LSM5, INO80, IMP2', HTB2, HTB1, HTA2, HTA1, HOM2,
GUT2, FTR1, FRE8, FMT1, ERG25, EAF3, DIG1, CPR1, CAM1, ASN2, ASN1, ARO2, ACK1, NCE102, VMA13, SNF6, YHC1, JEN1, ECM38, YMR253C, GFD1, CIN1, YIL092W, YCR024C-B, SLX8,
RSM25, RPL9A, RPL23B, ROT2, RIT1, RAS2, PMP1, OM14, MSN2, HOL1, CCS1, APT2, ZPS1, TEF2, TEF1, NDL1, HAP1, REB1, PAU4, PTK1, RPL12B, YER053C-A, GTS1, YNL162W-A, YNL134C,
YJL043W, TDA1, RPL42A, RPL17A, MHP1, HUA1, HAS1, FOL2, YBL113C, YBL112C, RPL41A, YPT32, MSS4, TOS8, LYS14, YMR046C, YMR045C, YBL005W-B, YBL005W-A, YPT31, SRX1, SPG4, RPS16A, RPL13B, MDL2,
MDH2, MDH1, IRA2, FIR1, FAT3, EPL1, CYT2, CHS1, BUD27, BBC1, ATP15, ASK10, ARG4, ACH1, YPR148C, YPR015C, KSS1, ECM9, FBP1, TDA4, YFR018C, YCT1, PTP3, PSP1, MLS1
